Organism: Drosophila melanogaster
Source: Alliance of Genome Resources disease annotations
Evidence codes: IEA electronic annotation

Associated genes (1):
- HtrA2 (HTRA2-related serine protease): implicated via orthology, IEA based on HTRA1 (Hsa)

Disease: autosomal recessive cerebral arteriopathy with subcortical infarcts and leukoencephalopathy 2
A CADASIL characterized by alopecia, spondylosis, and progressive motor dysfunction and dementia. Onset is usually in the second or third decade that has material basis in homozygous or compound heterozygous mutation in the HTRA1 gene on chromosome 10q26.
Identifier: DOID:0061228
Synonyms: CARASIL2; CARASIL syndrome 2; CEREBRAL AUTOSOMAL RECESSIVE ARTERIOPATHY WITH SUBCORTICAL INFARCTS AND LEUKOENCEPHALOPATHY; Cerebrovascular Disease with Thin Skin, Alopecia, and Disc Disease; Familial Young-Adult-Onset Arteriosclerotic Leukoencephalopathy with Alopecia and Lumbago without Arterial Hypertension; HTRA1-RELATED CEREBRAL SMALL VESSEL DISEASE
Parent terms: is a autosomal recessive disease; is a spinal disease; is a CADASIL; is a cerebral infarction; is a Leukoencephalopathies; is a alopecia
